phosphate transmembrane transporter activity
Candida albicans SC5314, Gene Ontology annotations

Enables the transfer of phosphate ions from one side of a membrane to the other, up its concentration gradient. The transporter binds the solute and undergoes a series of conformational changes. Transport works equally well in either direction and is driven by a chemiosmotic source of energy. Secondary active transporters include symporters and antiporters.

Identifier: GO:0005315
Synonyms: inorganic phosphate transmembrane transporter activity
Parent terms: is a secondary active transmembrane transporter activity
Child terms with annotated genes: sodium:phosphate symporter activity (1); low-affinity phosphate transmembrane transporter activity (2); high-affinity phosphate transmembrane transporter activity (2)
Aspect: molecular function
Evidence codes: IBA biological aspect of ancestor; IEA electronic annotation; IGI genetic interaction; IMP mutant phenotype; ISS sequence or structural similarity; NAS non-traceable author statement

Genes annotated directly (7):
- GIT1 (Git1p): enables, ISS PMID:19055746
- GIT2 (Git2p): enables, ISS PMID:19055746
- GIT3 (Git3p): enables, IGI PMID:39137212; ISS PMID:19055746
- GIT4 (Git4p): enables, IGI PMID:39137212; ISS PMID:19055746
- MIR1 (Mir1p): enables, NAS PMID:12384344; IBA
- PHO84 (phosphate transporter): enables, IMP PMID:37843297; ISS PMID:19055746
- PHO89 (Pho89p): enables, IEA

Genes annotated directly: enables, IBA (4):
- CAALFM_C209590CA (Cu/Pi carrier)
- PHO87 (SPX domain-containing inorganic phosphate transporter)
- PHO91 (Pho91p)
- SYG1 (Syg1p)

Further genes annotated to more specific terms (1):
FGR2
